Organism: Macaca mulatta
Source: Gene Ontology annotations
Aspect: molecular function
Evidence codes: IEA electronic annotation; ISS sequence or structural similarity

Genes annotated directly (3):
- GMDS (GDP-mannose 4,6-dehydratase): enables, ISS; IEA
- HSD17B1 (hydroxysteroid 17-beta dehydrogenase 1): enables, IEA
- ME3 (malic enzyme 3): enables, IEA

GO term: NADP+ binding
Binding to the oxidized form, NADP+, of nicotinamide-adenine dinucleotide phosphate, a coenzyme involved in many redox and biosynthetic reactions.
Identifier: GO:0070401
Synonyms: NADP (oxidized) binding; oxidized NADP binding; oxidized nicotinamide adenine dinucleotide phosphate binding
Parent terms: is a anion binding; is a NADP binding
